# SCO1

Organism: Homo sapiens
Source: miEAA, NPInter mature

microRNAs (20):
- hsa-miR-1244
- hsa-miR-1323
- hsa-miR-190a-5p
- hsa-miR-193b-3p
- hsa-miR-3120-3p
- hsa-miR-466
- hsa-miR-496
- hsa-miR-545-3p
- hsa-miR-548a-3p
- hsa-miR-548c-3p
- hsa-miR-548d-3p
- hsa-miR-548e-3p
- hsa-miR-548f-3p
- hsa-miR-548j-5p
- hsa-miR-548k
- hsa-miR-548m
- hsa-miR-548o-3p
- hsa-miR-548p
- hsa-miR-548w
- hsa-miR-567
